Organism: Homo sapiens
Source: Harmonizome dataset TISSUES Text-mining Tissue Protein Expression Evidence Scores
Set type: tissue
Association: protein-tissue associations from automated text-mining of biomedical literature
Measurement: association by text-mining

Genes (15):
- ATP6V0C (ATPase H+ transporting V0 subunit c)
- SHPK (sedoheptulokinase)
- KCNA6 (potassium voltage-gated channel subfamily A member 6)
- DLG3 (discs large MAGUK scaffold protein 3)
- NMB (neuromedin B)
- GRP (gastrin releasing peptide)
- CA13 (carbonic anhydrase 13)
- LHB (luteinizing hormone subunit beta)
- KCNA1 (potassium voltage-gated channel subfamily A member 1)
- ERBB4 (erb-b2 receptor tyrosine kinase 4)
- FOS (Fos proto-oncogene, AP-1 transcription factor subunit)
- GRIN2A (glutamate ionotropic receptor NMDA type subunit 2A)
- GRIN2B (glutamate ionotropic receptor NMDA type subunit 2B)
- CALB2 (calbindin 2)
- HSPA4 (heat shock protein family A (Hsp70) member 4)

Gene set: central medial thalamic nucleus
Cell groups within the internal medullary lamina of the thalamus. They include a rostral division comprising the paracentral, central lateral, central dorsal, and central medial nuclei, and a caudal division composed of the centromedian and parafascicular nuclei. (BRENDA Tissue and Enzyme Source Ontology, BTO_0003753)
